Organism: Caenorhabditis elegans
Source: WormBase anatomy annotations

Genes expressed here (2):
- ceh-2 (Homeobox protein ceh-2): WBPaper00005973
- dbl-1 (Protein dbl-1): WBPaper00003401

Structure: pm2L
Pharyngeal muscle cell (nucleus)
Identifier: WBbt:0004330
Parent terms: is a pm2 precursor
